Organism: Homo sapiens
Source: Harmonizome dataset GeneRIF Biological Term Annotations
Set type: biological term
Association: gene-biological term associations from literature-supported statements describing functions of genes
Measurement: association by literature curation

Genes (19):
- ARHGAP35 (Rho GTPase activating protein 35)
- CDH1 (cadherin 1)
- CDH3 (cadherin 3)
- CDH4 (cadherin 4)
- CDH5 (cadherin 5)
- CTNNB1 (catenin beta 1)
- CTNND1 (catenin delta 1)
- CTNND2 (catenin delta 2)
- DACT1 (dishevelled binding antagonist of beta catenin 1)
- FOXC2 (forkhead box C2)
- GNA13 (G protein subunit alpha 13)
- GNRH1 (gonadotropin releasing hormone 1)
- MUC1 (mucin 1, cell surface associated)
- NECTIN1 (nectin cell adhesion molecule 1)
- PKP1 (plakophilin 1)
- RHOA (ras homolog family member A)
- SRC (SRC proto-oncogene, non-receptor tyrosine kinase)
- UFL1 (UFM1 specific ligase 1)
- ZBTB33 (zinc finger and BTB domain containing 33)

Set: p120ctn
